# auxotrophy (isoleucine)

Organism: Saccharomyces cerevisiae S288C
Source: Saccharomyces Genome Database phenotype annotations

Genes whose perturbation gives this phenotype (3):
- ILV1 (threonine ammonia-lyase ILV1): unspecified, classical genetics, ilv1 mutants are isoleucine but not valine auxotrophs PMID:14124940; reduction of function, classical genetics PMID:29127264
- ILV2 (acetolactate synthase catalytic subunit): reduction of function, classical genetics PMID:29127264
- MMF1 (isoleucine biosynthesis protein MMF1): null, classical genetics PMID:11442631

Parent terms: is a auxotrophy
